TPR domain binding
Drosophila melanogaster, Gene Ontology annotations

Binding to a tetratricopeptide repeat (TPR) domain of a protein, the consensus sequence of which is defined by a pattern of small and large hydrophobic amino acids and a structure composed of helices.

Identifier: GO:0030911
Synonyms: tetratricopeptide repeat domain binding
Parent terms: is a protein domain specific binding
Aspect: molecular function
Evidence codes: IPI physical interaction; ISS sequence or structural similarity

Genes annotated directly (2):
- Hsp83 (Heat shock protein 83): enables, IPI with Nup358 PMID:27979731
- STUB1 (STIP1 homology and U-box containing protein 1): enables, ISS PMID:10330192
